Phenotype: abnormal atrioventricular bundle morphology
Species: Mus musculus
Database: Mouse Genome Informatics, Mammalian Phenotype annotations of single-gene genotypes
Description: any structural anomaly of the specialized cardiac muscle fibers that originates in the atrioventricular node and extends into the ventricle
Identifier: MP:0004117
Synonyms: abnormal atrioventricular band morphology; abnormal bundle of His; abnormal Gaskell bridge morphology; abnormal His band morphology; abnormal His bundle; abnormal Keith bundle morphology
Parent terms: is a abnormal heart right atrium morphology; is a abnormal impulse conducting system morphology
Child terms with annotated genes: abnormal left posterior bundle morphology (2); abnormal right bundle morphology (1)

Genes whose perturbation gives this phenotype (2):
- Tbx5 (T-box 5): Tbx5<tm1.1Jse>/Tbx5<+> PMID:15289437
- Xirp2 (xin actin-binding repeat containing 2): Xirp2<tm1Jl>/Xirp2<tm1Jl> PMID:29306897

Further genes annotated to more specific terms (1):
Nkx2-5
